GO term: regulation of activation-induced cell death of T cells
Species: Bos taurus
Database: Gene Ontology annotations
Description: Any process that modulates the occurrence or rate of activation-induced cell death of T cells.
Identifier: GO:0070235
Synonyms: regulation of activation-induced cell death of T lymphocytes; regulation of activation-induced cell death of T-cells; regulation of activation-induced cell death of T-lymphocytes
Parent terms: is a regulation of immune system process; is a regulation of T cell apoptotic process
Regulates: regulates activation-induced cell death of T cells
Child terms with annotated genes: negative regulation of activation-induced cell death of T cells (1)
Aspect: biological process
Evidence codes: IEA electronic annotation

Genes annotated directly (1):
- RIPK3 (receptor interacting serine/threonine kinase 3): involved in, IEA

Further genes annotated to more specific terms (1):
FADD
